Disease: liver cirrhosis
Species: Drosophila melanogaster
Database: Alliance of Genome Resources disease annotations
Description: Liver disease in which the normal microcirculation, the gross vascular anatomy, and the hepatic architecture have been variably destroyed and altered with fibrous septa surrounding regenerated or regenerating parenchymal nodules.
Identifier: DOID:5082
Synonyms: cirrhosis; cirrhosis of liver; hepatic cirrhoses; Hepatic Cirrhosis; Hepatic Fibrosis; liver cirrhoses
Parent terms: is a liver disease; is a Fibrosis
Child terms with annotated genes: Alpers-Huttenlocher syndrome (6); hypermanganesemia with dystonia 1 (1); primary biliary cholangitis (76); alcoholic liver cirrhosis (17)
Evidence codes: IEA electronic annotation

Associated genes (188):
- Hml: marker via orthology, IEA based on Muc2 (Rno)
- Cyp9h1: marker via orthology, IEA based on Cyp3a9 (Rno)
- Acer: marker via orthology, IEA based on ACE (Hsa), Ace (Rno), Ace2 (Rno); IEA based on Ace (Rno) | implicated via orthology, IEA based on ACE (Hsa)
- Cyp6a18: marker via orthology, IEA based on Cyp3a9 (Rno)
- Cyp6a23: marker via orthology, IEA based on Cyp3a9 (Rno)
- mTor: marker via orthology, IEA based on Mtor (Rno)
- Spn88Ea: implicated via orthology, IEA based on SERPINA1 (Hsa), SERPINC1 (Hsa) | marker via orthology, IEA based on Agt (Rno)
- bmm: implicated via orthology, IEA based on PNPLA3 (Hsa)
- Marf: marker via orthology, IEA based on Mfn2 (Rno)
- Tsf2: marker via orthology, IEA based on Tf (Rno)
- Pxt: implicated via orthology, IEA based on MPO (Hsa)
- foxo: marker via orthology, IEA based on Foxo1 (Rno)
- Snmp2: marker via orthology, IEA based on CD36 (Hsa)
- Fak: marker via orthology, IEA based on Ptk2 (Rno)
- Spn42Dd: marker via orthology, IEA based on Agt (Rno) | implicated via orthology, IEA based on SERPINA1 (Hsa), SERPINC1 (Hsa)
- Rho1: marker via orthology, IEA based on Rhoa (Rno)
- orb: marker via orthology, IEA based on CPEB1 (Hsa)
- Ance: marker via orthology, IEA based on Ace (Rno); IEA based on ACE (Hsa), Ace (Rno), Ace2 (Rno) | implicated via orthology, IEA based on ACE (Hsa)
- Spn43Aa: marker via orthology, IEA based on Agt (Rno) | implicated via orthology, IEA based on SERPINA1 (Hsa), SERPINC1 (Hsa)
- Pvf1: marker via orthology, IEA based on Pdgfb (Rno)
- CG1640: marker via orthology, IEA based on Gpt (Rno); IEA based on GPT (Hsa)
- Ogg1: marker via orthology, IEA based on Ogg1 (Rno)
- rl (rolled): marker via orthology, IEA based on Mapk1 (Rno), Mapk3 (Rno)
- dob: implicated via orthology, IEA based on PNPLA3 (Hsa)
- Spn31A: implicated via orthology, IEA based on SERPINA1 (Hsa), SERPINC1 (Hsa) | marker via orthology, IEA based on Agt (Rno)
- Odc2: implicated via orthology, IEA based on AZIN1 (Hsa)
- GstT2: implicated via orthology, IEA based on GSTT1 (Hsa)
- Mad: marker via orthology, IEA based on Smad1 (Rno)
- dpp: marker via orthology, IEA based on Bmp4 (Rno)
- Nos: implicated via orthology, IEA based on Nos3 (Rno) | marker via orthology, IEA based on Nos2 (Rno), Nos3 (Rno)
- mt:Cyt-b: marker via orthology, IEA based on Mt-cyb (Rno)
- Ance-4: implicated via orthology, IEA based on ACE (Hsa)
- Spn38F: implicated via orthology, IEA based on SERPINA1 (Hsa), SERPINC1 (Hsa) | marker via orthology, IEA based on Agt (Rno)
- Hr96: implicated via orthology, IEA based on VDR (Hsa)
- put (punt): marker via orthology, IEA based on Acvr2a (Rno)
- arg: marker via orthology, IEA based on Arg1 (Rno), Arg2 (Rno)
- Spn28B: marker via orthology, IEA based on Agt (Rno) | implicated via orthology, IEA based on SERPINA1 (Hsa), SERPINC1 (Hsa)
- dally (division abnormally delayed): marker via orthology, IEA based on GPC3 (Hsa)
- Spn53F: marker via orthology, IEA based on Agt (Rno) | implicated via orthology, IEA based on SERPINA1 (Hsa), SERPINC1 (Hsa)
- Med: marker via orthology, IEA based on Smad4 (Rno)
- Nepl7: marker via orthology, IEA based on Ece1 (Rno)
- fzo: marker via orthology, IEA based on Mfn2 (Rno)
- Axn: marker via orthology, IEA based on AXIN1 (Hsa)
- GstT1: implicated via orthology, IEA based on GSTT1 (Hsa)
- CG10211: implicated via orthology, IEA based on MPO (Hsa)
- Act87E: marker via orthology, IEA based on Acta2 (Rno)
- Cyp6a14: marker via orthology, IEA based on Cyp3a9 (Rno)
- Mdr65: implicated via orthology, IEA based on ABCB4 (Hsa)
- Cyp6a17: marker via orthology, IEA based on Cyp3a9 (Rno)
- Tbh: marker via orthology, IEA based on Dbh (Rno)
- ci: marker via orthology, IEA based on GLI3 (Hsa)
- Cdk4: marker via orthology, IEA based on Cdk4 (Rno)
- amd: marker via orthology, IEA based on Ddc (Rno)
- NKCC: marker via orthology, IEA based on Slc12a3 (Rno)
- Cyp6a20: marker via orthology, IEA based on Cyp3a9 (Rno)
- Cyp6a8: marker via orthology, IEA based on Cyp3a9 (Rno)
- Spn77Bb: marker via orthology, IEA based on SERPINH1 (Hsa)
- usp: implicated via orthology, IEA based on RXRA (Hsa)
- Ddc: marker via orthology, IEA based on Ddc (Rno)
- Ccn: implicated via orthology, IEA based on Ccn2 (Rno) | marker via orthology, IEA based on Ccn2 (Rno), Ccn4 (Rno)
- CG10226: implicated via orthology, IEA based on ABCB4 (Hsa)
- sr: marker via orthology, IEA based on Egr1 (Rno)
- Ance-3: marker via orthology, IEA based on ACE (Hsa), Ace2 (Rno) | implicated via orthology, IEA based on ACE (Hsa)
- Cyp9c1: marker via orthology, IEA based on Cyp3a9 (Rno)
- Snmp1: marker via orthology, IEA based on CD36 (Hsa)
- cnc: implicated via orthology, IEA based on Nfe2l2 (Rno)
- Sod2: implicated via orthology, IEA based on SOD2 (Hsa)
- Nepl19: marker via orthology, IEA based on Ece1 (Rno)
- Cyp6a13 (Cytochrome P450 6a13): marker via orthology, IEA based on Cyp3a9 (Rno)
- Psi: marker via orthology, IEA based on FUBP1 (Hsa)
- Dad: marker via orthology, IEA based on SMAD7 (Hsa)
- Sb: marker via orthology, IEA based on Klkb1 (Rno)
- cd: implicated via orthology, IEA based on MPO (Hsa)
- CG31832 (uncharacterized protein): marker via orthology, IEA based on Fgg (Rno)
- CG32683: marker via orthology, IEA based on Arrb2 (Rno)
- XRCC1: implicated via orthology, IEA based on XRCC1 (Hsa)
- Mdr50 (Multi drug resistance 50): implicated via orthology, IEA based on ABCB11 (Hsa), ABCB4 (Hsa); IEA based on ABCB4 (Hsa)
- Cyp6a16: marker via orthology, IEA based on Cyp3a9 (Rno)
- htl: implicated via orthology, IEA based on FGFR4 (Hsa), Fgfr1 (Rno)
- Hnf4: marker via orthology, IEA based on HNF4A (Hsa)
- Arr2: marker via orthology, IEA based on Arrb2 (Rno)
- glob1 (globin 1): implicated via orthology, IEA based on Cygb (Rno)
- cysu: implicated via orthology, IEA based on MPO (Hsa)
- CG1492: marker via orthology, IEA based on GGT1 (Hsa)
- Ass: marker via orthology, IEA based on Ass1 (Rno)
- Egfr: marker via orthology, IEA based on EGFR (Hsa)
- mys: implicated via orthology, IEA based on ITGB3 (Hsa), Itgb6 (Rno) | marker via orthology, IEA based on ITGB6 (Hsa)
- Ras85D (Ras oncogene at 85D): marker via orthology, IEA based on HRAS (Hsa)
- Spn28Dc: implicated via orthology, IEA based on SERPINE1 (Hsa); IEA based on SERPINA1 (Hsa)
- CG34355: marker via orthology, IEA based on Thbd (Rno)
- Gprk1: marker via orthology, IEA based on GRK2 (Hsa), Grk2 (Rno)
- ple: marker via orthology, IEA based on Th (Rno)
- Mapmodulin: implicated via orthology, IEA based on ANP32A (Hsa)
- Oseg4: marker via orthology, IEA based on Wdr35 (Rno)
- Pu (Punch): marker via orthology, IEA based on Gch1 (Rno)
- Gel: marker via orthology, IEA based on Gsn (Rno)
- dl: marker via orthology, IEA based on Rela (Rno)
- Atg6: marker via orthology, IEA based on BECN1 (Hsa)
- Cdk2: marker via orthology, IEA based on Cdk2 (Rno)
- CG7560: implicated via orthology, IEA based on MTHFR (Hsa)
- krz: marker via orthology, IEA based on ARRB2 (Hsa), Arrb2 (Rno)
- Myc: marker via orthology, IEA based on MYC (Hsa)
- Ncc69: marker via orthology, IEA based on Slc12a3 (Rno)
- Tl: marker via orthology, IEA based on TLR4 (Hsa), Tlr4 (Rno) | implicated via orthology, IEA based on Tlr2 (Rno), Tlr4 (Rno)
- Pbgs: marker via orthology, IEA based on ALAD (Hsa), Alad (Rno)
- Dif (Dorsal-related immunity factor): marker via orthology, IEA based on Rela (Rno)
- rad50: implicated via orthology, IEA based on Rad50 (Rno)
- Nepl15: marker via orthology, IEA based on Ece1 (Rno)
- CrebB: implicated via orthology, IEA based on Creb1 (Rno)
- CG4829: marker via orthology, IEA based on GGT1 (Hsa)
- GstT3: implicated via orthology, IEA based on GSTT1 (Hsa)
- Spn28F (Serpin 28F): marker via orthology, IEA based on Agt (Rno) | implicated via orthology, IEA based on SERPINA1 (Hsa), SERPINC1 (Hsa)
- Cyp6a22 (Cytochrome P450 6a22): marker via orthology, IEA based on Cyp3a9 (Rno)
- fw: marker via orthology, IEA based on Selp (Rno)
- Octbeta3R: marker via orthology, IEA based on Adrb1 (Rno), Adrb2 (Rno), Adrb3 (Rno)
- Cyp9f3: marker via orthology, IEA based on Cyp3a9 (Rno)
- SerT (Serotonin transporter): implicated via orthology, IEA based on SLC6A4 (Hsa)
- Cyp6a9: marker via orthology, IEA based on Cyp3a9 (Rno)
- Cyp9b1: marker via orthology, IEA based on Cyp3a9 (Rno)
- Arr1: marker via orthology, IEA based on Arrb2 (Rno)
- Tehao: marker via orthology, IEA based on TLR4 (Hsa), Tlr4 (Rno) | implicated via orthology, IEA based on Tlr2 (Rno), Tlr4 (Rno)
- Cyp6a21: marker via orthology, IEA based on Cyp3a9 (Rno)
- Spn47C: marker via orthology, IEA based on Agt (Rno) | implicated via orthology, IEA based on SERPINA1 (Hsa), SERPINC1 (Hsa)
- Cyp9b2: marker via orthology, IEA based on Cyp3a9 (Rno)
- knk: marker via orthology, IEA based on Thbd (Rno)
- Timp: marker via orthology, IEA based on Timp1 (Rno)
- Nepl12: marker via orthology, IEA based on Ece1 (Rno)
- babo: marker via orthology, IEA based on Tgfbr1 (Rno) | implicated via orthology, IEA based on TGFBR1 (Hsa), Tgfbr1 (Rno)
- Spn27A: marker via orthology, IEA based on Agt (Rno) | implicated via orthology, IEA based on SERPINA1 (Hsa), SERPINC1 (Hsa)
- PhKgamma: implicated via orthology, IEA based on PHKG2 (Hsa)
- Odc1: implicated via orthology, IEA based on AZIN1 (Hsa)
- Octbeta2R (Octopamine beta2 receptor): marker via orthology, IEA based on Adrb1 (Rno), Adrb2 (Rno), Adrb3 (Rno)
- Spn55B: implicated via orthology, IEA based on SERPINA1 (Hsa) | marker via orthology, IEA based on Agt (Rno)
- Pvr: marker via orthology, IEA based on KDR (Hsa); IEA based on Flt1 (Rno); IEA based on CSF1R (Hsa) | implicated via orthology, IEA based on Pdgfra (Rno), Pdgfrb (Rno)
- Det: marker via orthology, IEA based on Birc5 (Rno)
- smo: implicated via orthology, IEA based on Smo (Rno)
- Dg: marker via orthology, IEA based on Dag1 (Rno)
- CG17636: marker via orthology, IEA based on GGT1 (Hsa)
- Snoo: marker via orthology, IEA based on Skil (Rno)
- Smox: marker via orthology, IEA based on Smad3 (Rno)
- Gclc: implicated via orthology, IEA based on Gclc (Rno)
- LPCAT: marker via orthology, IEA based on Lpcat1 (Rno), Lpcat2 (Rno)
- Spn77Bc: marker via orthology, IEA based on SERPINH1 (Hsa)
- 5-HT2B: marker via orthology, IEA based on Htr2b (Rno)
- Faa: implicated via orthology, IEA based on Fah (Rno)
- UK114: implicated via orthology, IEA based on Rida (Rno)
- SPARC (Secreted protein, acidic, cysteine-rich): implicated via orthology, IEA based on Sparc (Rno)
- btl: implicated via orthology, IEA based on FGFR4 (Hsa), Fgfr1 (Rno)
- Nepl21: marker via orthology, IEA based on Ece1 (Rno)
- Cyp6g1: marker via orthology, IEA based on Cyp3a9 (Rno)
- Stat92E (Signal-transducer and activator of transcription protein at 92E): implicated via orthology, IEA based on Stat3 (Rno), Stat5a (Rno)
- orb2: marker via orthology, IEA based on CPEB4 (Hsa)
- Gs1: marker via orthology, IEA based on GLUL (Hsa)
- Gs2: marker via orthology, IEA based on GLUL (Hsa)
- Spn42Dc (Serpin 42Dc): marker via orthology, IEA based on Agt (Rno)
- Cyp6w1: marker via orthology, IEA based on Cyp3a9 (Rno)
- Cyp6a19: marker via orthology, IEA based on Cyp3a9 (Rno)
- Ance-2: implicated via orthology, IEA based on ACE (Hsa)
- Ccm3: marker via orthology, IEA based on PDCD10 (Hsa)
- Nep3: marker via orthology, IEA based on Ece1 (Rno)
- CycD: marker via orthology, IEA based on CCND2 (Hsa)
- syd: implicated via orthology, IEA based on SPAG9 (Hsa)
- Ance-5: implicated via orthology, IEA based on ACE (Hsa)
- nec: implicated via orthology, IEA based on SERPINA1 (Hsa), SERPINC1 (Hsa) | marker via orthology, IEA based on Agt (Rno)
- GstT4: implicated via orthology, IEA based on GSTT1 (Hsa)
- Spn88Eb (Serpin 88Eb): implicated via orthology, IEA based on SERPINA1 (Hsa), SERPINC1 (Hsa) | marker via orthology, IEA based on Agt (Rno)
- Cyp6d5: marker via orthology, IEA based on Cyp3a9 (Rno)
- Tollo: marker via orthology, IEA based on Tlr4 (Rno)
- InR: implicated via orthology, IEA based on IGF1R (Hsa) | marker via orthology, IEA based on Igf1r (Rno)
- Cyp9f2: marker via orthology, IEA based on Cyp3a9 (Rno)
- Cyp6g2 (Cytochrome P450 6g2): marker via orthology, IEA based on Cyp3a9 (Rno)
- CG13950: marker via orthology, IEA based on LGALS3 (Hsa), Lgals3 (Rno)
- hop: marker via orthology, IEA based on JAK2 (Hsa), Jak2 (Rno); IEA based on Jak2 (Rno)
- Spn28Da: marker via orthology, IEA based on Agt (Rno) | implicated via orthology, IEA based on SERPINA1 (Hsa), SERPINC1 (Hsa)
- park: marker via orthology, IEA based on Prkn (Rno)
- Mdr49: implicated via orthology, IEA based on ABCB4 (Hsa)
- l(3)72Dn: implicated via orthology, IEA based on UTP4 (Sce)
- CG3520: implicated via orthology, IEA based on focad (Dre)
- ktub: implicated via orthology, IEA based on TULP3 (Hsa)
- Ho: implicated via orthology, IEA based on Hmox1 (Rno)
- ERp60: marker via orthology, IEA based on Pdia3 (Rno); IEA based on PDIA3 (Hsa)
- qua: marker via orthology, IEA based on Gsn (Rno)
- Spn28Db: implicated via orthology, IEA based on SERPINA1 (Hsa), SERPINC1 (Hsa)
- Pdxk: marker via orthology, IEA based on Pdxk (Rno)
- Cyp6d4: marker via orthology, IEA based on Cyp3a9 (Rno)
- Toll-9 (Toll-9): implicated via orthology, IEA based on Tlr2 (Rno); IEA based on TLR3 (Hsa)
- Idua: marker via orthology, IEA based on Idua (Rno)
- Parp1: marker via orthology, IEA based on PARP1 (Hsa)

Further genes annotated to more specific terms (51):
Aldh, Alp1, Alp10, Alp11, Alp12, Alp2, Alp4, Alp5, Alp6, Alp7, Alp8, Alp9, bib, cag, CAH1, CAH3, CG10104, CG17134, CG43366, CG5863, CG8916, Cyp303a1, Ddr, Drip, ebd2,
Eglp1, Eglp2, Eglp3, Eglp4, Eip75B, FoxP, LBR, Moe, MRP, Nup62, Oatp33Ea, Oatp58Da, Oatp58Db, Oatp58Dc, Oatp74D, Pde11, phtm, phu, PolG1, Regnase-1, Rok, S6k, smal, Spn85F, srl,
ZnT63C
